Organism: Mus musculus
Source: Mouse Genome Informatics, Mammalian Phenotype annotations of single-gene genotypes

Genes whose perturbation gives this phenotype (1):
- Fcgr1 (Fc receptor, IgG, high affinity I): Fcgr1<tm1Hoga>/Fcgr1<tm1Hoga> PMID:11911823

Further genes annotated to more specific terms (7):
Nup98 Ifng Csf2 Stat1 Ciita H2-Aa Rfx5

Phenotype: abnormal macrophage antigen presentation
anomaly in the ability of macrophage phagocytic cells to process and present antigen to T lymphocytes
Identifier: MP:0002454
Synonyms: macrophage antigen presentation dysfunction
Parent terms: is a abnormal antigen presentation; is a abnormal macrophage physiology
Child terms with annotated genes: abnormal MHC II cell surface expression on macrophages (7)
